# AN3-CA

Organism: Homo sapiens
Source: Harmonizome dataset COSMIC Cell Line Gene Mutation Profiles
Set type: cell line
Association: gene-cell line associations by mutation of gene in cell line
Measurement: gene mutation by data aggregation

Genes (2760):
A1CF, A2M, A2ML1, AAK1, AARS1, AARS2, ABCA12, ABCA13, ABCA2, ABCA5, ABCA7, ABCA9, ABCB5, ABCB9, ABCC1, ABCC10, ABCC2, ABCC8, ABCD2, ABCE1, ABCG5, ABHD14B, ABHD5, ABHD8, ABTB3,
ACAD11, ACADSB, ACBD3, ACD, ACIN1, ACO1, ACO2, ACOT2, ACP4, ACSBG1, ACSBG2, ACSL5, ACSL6, ACSM3, ACSS1, ACTA1, ACTBL2, ACTG2, ACTL6B, ACTL7A, ACTL7B, ACTR10, ACTR2, ACTRT2, ACVR1,
ACVRL1, ADAM22, ADAM9, ADAMTS1, ADAMTS20, ADAMTS7, ADAMTS9, ADCY10, ADCYAP1, ADCYAP1R1, ADGB, ADGRA2, ADGRB2, ADGRE1, ADGRE3, ADGRG2, ADGRG3, ADGRG4, ADGRL3, ADGRL4, ADGRV1, ADORA2A-AS1, ADRA2A, ADSS1, AFAP1,
AFAP1L2, AFG3L2, AFMID, AGBL1, AGBL2, AGMO, AGO2, AGT, AHCTF1, AHDC1, AHI1, AHNAK, AHNAK2, AIF1, AIP, AK5, AK7, AKAP10, AKAP13, AKAP3, AKAP4, AKAP6, AKAP9, AKNA, AKR7A2,
ALB, ALCAM, ALDH1B1, ALDH1L1, ALDH1L2, ALG1, ALG2, ALK, ALKBH3, ALKBH7, ALMS1, ALOX12B, ALOX15B, ALOX5, ALPI, ALPK3, ALS2, ALS2CL, ALX1, AMDHD2, AMER1, AMIGO1, AMIGO2, AMOTL1, ANAPC5,
ANGEL1, ANGPT2, ANGPTL1, ANGPTL2, ANK2, ANK3, ANKLE1, ANKMY1, ANKRD12, ANKRD17, ANKRD18A, ANKRD18B, ANKRD20A4P, ANKRD28, ANKRD29, ANKRD30BL, ANKRD31, ANKRD35, ANKRD37, ANKRD39, ANKRD49, ANKRD62, ANKS6, ANKUB1, ANLN,
ANO5, ANO7, ANO8, ANOS1, ANTXR1, ANTXR2, AOC3, AOX1, AP1G2, AP4B1, APBB1, APBB1IP, APBB3, APOA4, APOBEC3D, APOBEC4, APOL3, AQR, ARAF, ARAP1, ARAP3, ARB2A, AREL1, ARF3, ARFGEF1,
ARFGEF2, ARFGEF3, ARFIP1, ARG1, ARHGAP21, ARHGAP32, ARHGAP33, ARHGAP42, ARHGAP45, ARHGAP5, ARHGAP6, ARHGEF1, ARHGEF10, ARHGEF16, ARHGEF40, ARHGEF7, ARID1A, ARID1B, ARID2, ARID5B, ARIH2, ARL10, ARMC7, ARMCX5, ARPC1A,
ARPP21, ARRB2, ARSG, ARSK, ART1, ASAP2, ASB11, ASB2, ASB9, ASGR1, ASH1L, ASPH, ASPHD2, ASPM, ASTE1, ASTL, ASXL3, ATAD3B, ATAD5, ATAT1, ATF3, ATG14, ATG2A, ATG4B, ATG9A,
ATOSA, ATP10A, ATP10B, ATP13A2, ATP13A3, ATP1A1, ATP1A2, ATP2A3, ATP2B3, ATP2B4, ATP2C2, ATP6AP2, ATP6V0A1, ATP6V1B2, ATP6V1E1, ATP7A, ATP8A1, ATP8B4, ATRNL1, ATXN2L, ATXN7, AUTS2, AVL9, AVPR1B, AWAT2,
AXDND1, AXL, B3GAT2, B3GNT3, B3GNT5, B4GALNT4, B4GALT5, B9D2, BAAT, BAHCC1, BAIAP2L2, BAIAP3, BANP, BARD1, BAX, BAZ1A, BAZ1B, BAZ2B, BBOX1, BCAN, BCAT2, BCKDK, BCL9, BCL9L, BCLAF1,
BCOR, BCORL1, BCR, BCS1L, BDNF, BDP1, BEST1, BICC1, BIRC6, BLTP2, BMAL1, BMP1, BMP10, BMPER, BMS1, BMX, BNC1, BNC2, BNIP3L, BOC, BOD1L1, BOP1, BPIFB6, BRAP, BRD8,
BRD9, BRPF3, BRSK2, BRWD3, BTBD1, BTBD9, BTN2A2, BUB1B, C1QTNF12, C1QTNF3, C1QTNF4, C3, C8A, CACNA1A, CACNA1D, CACNA1F, CACNA1S, CACNA2D4, CACNB2, CACNG2, CACNG4, CACNG5, CADM4, CADPS, CALCRL,
CALML3, CALN1, CAMSAP1, CAND1, CAND2, CANT1, CANX, CAPG, CAPN1, CAPN13, CAPN2, CAPN3, CAPN9, CAPS2, CARD10, CARD14, CARD9, CARMIL1, CARMIL3, CASP10, CASP2, CASP9, CAVIN4, CBLB, CBR3,
CBX8, CC2D1A, CCAR1, CCAR2, CCDC12, CCDC13, CCDC14, CCDC141, CCDC146, CCDC158, CCDC175, CCDC180, CCDC34, CCDC40, CCDC74B, CCDC88A, CCDC90B, CCDC93, CCHCR1, CCM2, CCN5, CCNB3, CCND1, CCNJ, CCNJL,
CCNK, CCNL1, CCR2, CCR3, CCR5, CCR8, CCSER1, CD180, CD209, CD276, CD2AP, CD3E, CDADC1, CDC20B, CDC25A, CDC40, CDC42, CDC42BPA, CDC42BPB, CDC73, CDCA3, CDCA8, CDH1, CDH10, CDH22,
CDH23, CDH4, CDH6, CDH7, CDHR2, CDHR5, CDK11A, CDK11B, CDK3, CDK5RAP2, CDK7, CDKL5, CDKN2D, CEBPG, CECR2, CEL, CELSR2, CELSR3, CEMIP2, CENPC, CENPE, CENPF, CENPH, CENPI, CENPK,
CENPQ, CENPU, CEP112, CEP128, CEP162, CEP170B, CEP290, CEP295, CEP89, CERS1, CES1, CES5A, CFAP100, CFAP251, CFAP263, CFAP43, CFAP44, CFAP46, CFAP52, CFAP65, CFAP70, CFB, CFTR, CGNL1, CHAT,
CHD1L, CHD7, CHD8, CHFR, CHML, CHMP5, CHRM4, CHRNA9, CHRNB4, CHST3, CHST4, CHST5, CHTF18, CIC, CILK1, CIT, CIZ1, CLASP2, CLCA1, CLCN7, CLCNKB, CLDN19, CLDN22, CLIC1, CLIP2,
CLOCK, CLSTN2, CLUH, CNDP2, CNGA3, CNOT12, CNOT2, CNOT6L, CNOT9, CNP, CNPY1, CNPY3, CNTN1, CNTNAP2, CNTNAP3B, COIL, COL12A1, COL15A1, COL16A1, COL18A1, COL21A1, COL22A1, COL28A1, COL4A2, COL4A3,
COL4A4, COL4A5, COL4A6, COL5A3, COL6A3, COL9A1, COPA, COPB2, COQ10A, COQ10B, COX4I2, COX7A1, CPA3, CPA6, CPAMD8, CPAP, CPEB2, CPED1, CPNE6, CPSF2, CPSF7, CR1, CR2, CRACD, CRAMP1,
CRB2, CRCT1, CREBBP, CRIM1, CROCC, CRTAP, CRTC2, CRTC3, CRYBG1, CRYBG2, CSAD, CSE1L, CSK, CSMD1, CSMD3, CSPG4, CST7, CST9LP1, CSTF1, CTBP2, CTC1, CTCF, CTDSP2, CTIF, CTNNA2,
CTNNA3, CTNNB1, CTNND1, CTSZ, CTU2, CUBN, CUL7, CUTA, CXCL16, CYB561D1, CYBB, CYLC1, CYP19A1, CYP26A1, CYP2A7, CYP2C18, CYP7A1, CYP8B1, CYTH2, DACT2, DAD1, DAG1, DAO, DAXX, DAZAP1,
DBF4, DBNL, DCAF11, DCAF13, DCAF4L2, DCAF7, DCBLD2, DCC, DCHS2, DCLK3, DCP2, DCTN1, DCTN3, DCTN6, DCX, DDA1, DDC, DDI2, DDN, DDRGK1, DDX25, DDX39B, DDX51, DDX54, DDX60L,
DENND4B, DEPDC1B, DEPDC5, DHRS9, DHTKD1, DHX29, DHX32, DHX34, DHX38, DHX40, DHX57, DHX58, DHX8, DIAPH3, DIDO1, DIP2C, DIRAS3, DISP1, DISP2, DLC1, DLEC1, DLG1, DLG5, DLGAP4, DLK1,
DLL1, DLST, DLX6, DMBT1, DMGDH, DMRTB1, DMXL1, DNA2, DNAH1, DNAH11, DNAH14, DNAH17, DNAH2, DNAH3, DNAH5, DNAH8, DNAH9, DNAI4, DNAJB5, DNAJC1, DNAJC11, DNAJC14, DNAJC22, DNER, DNHD1,
DNM1L, DNMBP, DNMT3B, DNPEP, DOCK1, DOCK10, DOCK11, DOCK3, DOCK5, DOCK7, DOCK9, DOK3, DOP1A, DOP1B, DOT1L, DPH5, DPP9, DPY19L1, DPY19L2, DPY19L3, DPYSL2, DPYSL4, DRC4, DRC8, DRD5,
DRP2, DSC3, DSCAML1, DSG2, DSP, DST, DUOX1, DUS1L, DUS3L, DVL3, DXO, DYNC1I2, DYNC2LI1, DYNLRB2, DYRK2, DYRK3, DYRK4, EBP, EBPL, ECE2, ECM2, EDC4, EDNRB, EEA1, EED,
EEF1A2, EEF1D, EEF1G, EEIG2, EFCAB7, EFCAB8, EFHC1, EFHC2, EFTUD2, EGF, EGFLAM, EGFR, EHD1, EHD2, EHF, EHMT1, EHMT2, EIF1AD, EIF2AK3, EIF2AK4, EIF2S1, EIF3A, EIF3D, EIF3E, EIF3F,
EIF3H, EIF3K, EIF4E, EIF4G1, EIF5B, EIPR1, ELF3, ELFN1, ELMO2, ELN, ELOVL1, ELP1, ELP4, EMILIN1, ENO3, ENOSF1, ENOX1, ENPP2, ENSA, ENTPD4, EP400, EPB41, EPB41L1, EPB41L4B, EPC1,
EPC2, EPG5, EPHA1, EPHA2, EPHA4, EPHB3, EPHB6, EPO, EPPK1, EPS15L1, EPS8L2, ERBIN, ERC1, ERC2, ERCC2, ERCC5, ERCC6, ERF, ERP29, ESCO1, ESF1, ESR2, ETV5, EVI5, EWSR1,
EXD1, EXOC7, EXOC8, EXOSC10, EXPH5, EYA3, F13A1, F13B, FABP12, FADS1, FAHD2B, FAM117A, FAM120B, FAM135A, FAM135B, FAM13A, FAM13B, FAM149B1, FAM161B, FAM168A, FAM169A, FAM170B, FAM178B, FAM185A, FAM20C,
FAM3B, FAM47B, FAM47C, FAM81B, FANCI, FAR1, FARS2, FARSA, FASTKD3, FAT3, FAT4, FBLIM1, FBLN7, FBN1, FBN2, FBRS, FBXL12, FBXL20, FBXL4, FBXO21, FBXO32, FBXO33, FBXW10, FBXW7, FBXW8,
FCAMR, FCRL3, FER, FEZF2, FGD6, FGF14, FGF17, FGF21, FGF23, FGF3, FGFR2, FGFRL1, FHDC1, FHIP1B, FHIP2A, FHOD1, FHOD3, FILIP1L, FLG, FLG2, FLII, FLNA, FLNC, FLOT2, FLRT1,
FLT3LG, FMN2, FNDC3B, FOSL2, FOXD4, FOXF2, FOXJ3, FOXK1, FOXN2, FOXN3, FOXO3, FOXO4, FOXP2, FPGS, FRA10AC1, FRAS1, FREM1, FREM2, FREM3, FRMD1, FRMD4A, FRMD4B, FRMPD2, FRMPD3, FSD1,
FSTL1, FTMT, FUT2, FYB1, FZD1, FZD10, G6PD, GAA, GAB3, GABBR1, GABBR2, GABPA, GABRE, GADD45B, GADL1, GAL, GALNT1, GALNT17, GAP43, GAPVD1, GAREM1, GARNL3, GARS1, GART, GAS2,
GAS6, GAS7, GASK1B, GBE1, GBF1, GCC2, GCDH, GDE1, GDNF, GEM, GFI1, GFPT1, GFRAL, GGA2, GGNBP2, GGTLC1, GHRL, GHSR, GIGYF2, GIMAP7, GIMAP8, GJA5, GLA, GLB1L2, GLI1,
GLI2, GLI3, GLIPR1L2, GLRA4, GLUD2, GNA11, GNA13, GNAI1, GNAI2, GNAQ, GNAS, GNB5, GNE, GOLGA1, GOLGA3, GOLGA8F, GP1BA, GP6, GPAT3, GPATCH1, GPATCH8, GPC1, GPR101, GPR137, GPR148,
GPR162, GPR19, GPR3, GPR4, GPR63, GPR65, GPR82, GPRIN3, GPT, GRAMD4, GRAP, GRB14, GREB1, GRIA2, GRID2IP, GRIK2, GRIK4, GRINA, GRIPAP1, GRK5, GRM5, GRSF1, GSE1, GSG1L, GSN,
GTF2H1, GTF2IRD2B, GTF3C2, GUCY2C, GYPA, GYS1, GZF1, H2AC1, H2AJ, H2AX, H2BC15, H2BC4, H3C1, H3C3, H4C6, HARS1, HASPIN, HAUS5, HBG2, HCCS, HCN1, HCN3, HCN4, HDAC11, HDAC4,
HDAC5, HDHD5, HEATR5A, HEATR5B, HEATR6, HECTD1, HEG1, HELB, HELZ2, HEPH, HERC1, HERC4, HERC5, HFE, HGSNAT, HHAT, HHEX, HIC2, HIGD2B, HIPK1, HIVEP3, HK2, HKDC1, HLA-DOA, HLX,
HMCN1, HMG20A, HMGCLL1, HMGCR, HMOX1, HNF1A, HNRNPA0, HNRNPA2B1, HNRNPCL1, HNRNPM, HOOK2, HOXC8, HPSE, HR, HRAS, HRG, HS3ST3B1, HSCB, HSD17B3, HSD3B7, HSF1, HSF2, HSF5, HSPA1L, HSPA2,
HSPB3, HSPG2, HTR1A, HTR3D, HTR5A, HUWE1, HYAL2, HYCC2, IBTK, ICAM1, ICAM3, ICE1, IDE, IDO2, IFIH1, IFNA7, IFNA8, IFRD1, IFRD2, IFT140, IFT27, IFT54, IFT70B, IFT81, IFT88,
IGF2BP2, IGF2R, IGFLR1, IGFN1, IGSF10, IGSF11, IGSF3, IGSF5, IGSF8, IHH, IKBKE, IKZF1, IKZF2, IKZF3, IL13RA2, IL17C, IL23R, IL31RA, IL32, IL33R, ILF3, ILKAP, IMMT, INCENP, INF2,
ING1, INPP5F, INPPL1, INSM2, INTS1, INTS2, INTS5, INVS, IPO11, IPO4, IPO5, IPO9, IQCH, IQCN, IQGAP2, IQSEC3, IRS2, IRX2, IRX5, ISLR2, ITGA1, ITGA10, ITGAE, ITGAL, ITGB4,
ITPK1, ITPKA, ITPKB, ITPRID2, IVNS1ABP, JADE1, JADE3, JAK1, JAM3, JARID2, JMJD1C, JMJD4, JMY, KALRN, KASH5, KAT6B, KAT8, KATNIP, KBTBD12, KBTBD2, KBTBD6, KBTBD8, KCNA1, KCNA4, KCNA5,
KCNAB3, KCNB1, KCNB2, KCNC1, KCND2, KCNG3, KCNH1, KCNH2, KCNH5, KCNH7, KCNJ1, KCNJ12, KCNJ15, KCNK10, KCNK5, KCNMA1, KCNQ5, KCNS1, KCNV1, KCTD10, KCTD13, KDM2A, KDM2B, KDM3A, KDM4B,
KDM4C, KDM5A, KDM5C, KHDC4, KHDRBS3, KHK, KIAA0319, KIAA0319L, KIAA0408, KIAA0586, KIAA0753, KIAA1210, KIAA1614, KIAA1671, KIAA1755, KIF12, KIF13B, KIF15, KIF16B, KIF17, KIF1A, KIF1C, KIF20B, KIF26A, KIF26B,
KIF27, KIF2A, KIF6, KIF7, KIFC3, KIN, KIR2DL1, KIR2DL3, KIRREL2, KLB, KLC1, KLC3, KLF3, KLHDC7A, KLHL13, KLHL35, KLHL4, KLHL41, KLHL9, KMT2C, KMT2E, KMT5B, KNTC1, KPNB1, KPTN,
KRABD3, KREMEN2, KRT15, KRT18, KRT32, KRT36, KRT4, KRT5, KRT77, KRT8P11, KRTAP10-6, KRTAP13-3, KRTAP19-8, KRTAP26-1, KRTAP4-7, KRTAP5-10, KRTAP5-5, KRTAP5-7, KYNU, L2HGDH, L3MBTL1, L3MBTL2, L3MBTL4, LAMA2, LAMA5,
LAMB1, LAMB4, LAMC1, LAMP2, LAPTM4A, LARGE2, LARP4B, LATS2, LBX1, LCA5L, LCE2C, LCMT2, LCN10, LCP2, LDHB, LEFTY2, LEO1, LEPROT, LHPP, LILRA2, LILRB5, LIMCH1, LIMS2, LIN7C, LINGO1,
LINGO4, LIPN, LMBR1, LMBRD1, LMLN, LMNB1, LMTK3, LNPEP, LNX2, LOC81691, LONP2, LONRF2, LPAR2, LPIN3, LRBA, LRCH1, LRCH3, LRFN4, LRGUK, LRIG3, LRP1, LRP1B, LRP2, LRP3, LRP4,
LRP8, LRRC14, LRRC17, LRRC24, LRRC25, LRRC4C, LRRC53, LRRC55, LRRC63, LRRC7, LRRD1, LRRFIP1, LRRIQ1, LRRIQ3, LRRK1, LRRK2, LRRN1, LSM14B, LSR, LTBP1, LTBP2, LTF, LTN1, LY6G6C, LYPLA2,
LYST, LZTR1, MAB21L3, MACF1, MAEL, MAGEA11, MAGEB2, MAGEB4, MAGEC2, MAGED1, MAGED2, MAGEE1, MAGI1, MAGI3, MAK, MAMLD1, MAN1A2, MAN1B1, MAN2A1, MAN2A2, MAN2B2, MAP1A, MAP1B, MAP3K1, MAP3K2,
MAP3K4, MAP4K2, MAP4K3, MAP7, MAPK3, MAPK7, MAPK8IP3, MAPT, MARCHF10, MARCHF4, MARCO, MARK4, MARVELD2, MAS1, MASP2, MAST1, MAST3, MASTL, MAU2, MBD6, MBNL3, MBOAT2, MC4R, MCAM, MCCC1,
MCM10, MCM3, MCM4, MCMBP, MDC1, MDH2, MDN1, ME3, MECP2, MED13L, MED14, MED15, MED16, MED23, MEFV, MEGF10, MEGF11, MEGF9, MEIS2, MELTF, MET, METAP2, METTL13, METTL15, METTL2A,
MEX3A, MEX3D, MFSD6L, MFSD8, MGAT1, MGAT3, MID2, MIEF2, MINK1, MITF, MKI67, MLLT3, MLXIP, MMACHC, MMD2, MME, MMEL1, MMP26, MMRN1, MMS19, MN1, MOCS2, MORC1, MORF4L2, MOSPD3,
MPI, MPL, MPP1, MPP2, MPP7, MPV17L, MRGPRX2, MROH2B, MRPL24, MRPL36, MRPL4, MRPL9, MRPS17, MRPS2, MRPS22, MRPS31, MS4A12, MS4A2, MSANTD4, MSGN1, MSH2, MSL2, MSLN, MSLNL, MSS51,
MSTN, MTBP, MTCL1, MTF1, MTHFD1L, MTMR8, MTNR1B, MTO1, MTOR, MTR, MTTP, MTUS1, MTUS2, MTX3, MUC16, MUC17, MUC19, MUC3A, MUC3B, MUC4, MUC5AC, MUC5B, MUL1, MUM1, MUTYH,
MVK, MVP, MYADM, MYCBP2, MYCN, MYH1, MYH11, MYH13, MYH3, MYH6, MYH7B, MYH8, MYH9, MYLIP, MYLK, MYO10, MYO16, MYO1E, MYO1F, MYO5C, MYO6, MYO7A, MYO9A, MYO9B, MYOD1,
MYOF, MYOM2, MYOT, MYPN, NAA16, NAALAD2, NAALADL2, NABP2, NACAD, NADK2, NADSYN1, NAGPA, NAIF1, NAV1, NAV2, NBAS, NBEA, NBN, NCAM1, NCAN, NCAPD2, NCEH1, NCKAP5, NCOA7, NCOR1,
NCOR2, NDC80, NDST1, NDST3, NDUFA9, NDUFC2, NDUFS2, NEB, NEBL, NEDD4, NEDD8, NEDD9, NEFM, NEK2, NELL1, NEURL2, NEURL4, NEUROG2, NEXMIF, NFATC1, NFATC2, NFATC4, NFIB, NFIL3, NFKB1,
NFKBIL1, NFKBIZ, NFX1, NHLRC2, NHSL1, NIBAN1, NIF3L1, NINL, NIPAL2, NIPBL, NISCH, NKD1, NLGN3, NLGN4X, NLRP13, NLRP2, NLRP3, NLRP4, NLRP6, NLRP8, NLRP9, NLRX1, NMRAL1, NOD2, NOL4,
NOP2, NOS1, NOS2, NOSIP, NOSTRIN, NOTCH2, NOTCH3, NOTCH4, NPFFR1, NPHP3, NPHS2, NPNT, NPPA, NR1H2, NR1I3, NR2C2AP, NR3C1, NR4A1, NRAP, NRF1, NRIP1, NSA2, NSD1, NSD2, NSUN2,
NSUN5, NT5C3B, NTN1, NTRK1, NUB1, NUDT12, NUDT16L1, NUF2, NUP205, NUP210, NUP210L, NUP88, NUP98, NYNRIN, OBSCN, OCIAD1, OCRL, ODAD2, ODAD4, ODC1, ODF2, OGDH, OGDHL, OGN, OLFML2B,
ONECUT2, OPA1, OPA3, OPN4, OPRD1, OPRPN, OR10Q1, OR11L1, OR13C3, OR1E1, OR1E2, OR2AT4, OR2K2, OR2L2, OR2M4, OR2T2, OR2T34, OR2Y1, OR4A5, OR4D2, OR4K5, OR4N2, OR4N4, OR4P4, OR51B4,
OR52D1, OR52J3, OR5AS1, OR5C1, OR5D13, OR5D14, OR5D16, OR5P2, OR5V1, OR6B3, OR6C6, OR6F1, OR8B4, OR8U3, ORC1, ORM1, OSBP, OSBPL5, OSGEPL1, OTOG, OTOP2, OTOP3, OTUD7A, OTUD7B, OXCT2,
P2RX6, PABPN1, PADI2, PADI4, PALM2AKAP2, PAM, PAPOLA, PAPOLG, PAPPA, PAPPA2, PAPSS2, PAQR7, PARD3B, PARN, PARP14, PARP4, PARP9, PASK, PATJ, PAX9, PAXIP1, PCBP4, PCDH10, PCDH15, PCDH17,
PCDH7, PCDH9, PCDHA13, PCDHA3, PCDHA5, PCDHA6, PCDHAC2, PCDHB10, PCDHB13, PCDHB16, PCDHB18P, PCDHB2, PCDHB7, PCDHG@, PCDHGA11, PCDHGA12, PCDHGA2, PCDHGA3, PCDHGA6, PCDHGA9, PCDHGB7, PCED1A, PCGF3, PCGF5, PCK2,
PCLO, PCNX1, PCNX2, PCOLCE, PCSK7, PDC, PDCD6, PDE1B, PDE3A, PDE4D, PDE4DIP, PDE6B, PDE9A, PDGFB, PDGFRA, PDHX, PDSS1, PDZD2, PDZD8, PEG10, PERP, PEX5L, PFDN6, PFKFB3, PFN1,
PGBD2, PGM2L1, PGR, PGS1, PHACTR1, PHACTR2, PHACTR4, PHC1P1, PHF21A, PHF3, PHKA1, PHKB, PHLPP2, PHRF1, PHYHIP, PHYHIPL, PI4KA, PIAS2, PICALM, PIEZO2, PIGN, PIK3C2A, PIK3C2G, PIK3R1, PIK3R4,
PIKFYVE, PINK1, PIP, PISD, PITPNM1, PIWIL4, PKD1L1, PKD1L2, PKDREJ, PKHD1L1, PKN1, PLA2G12A, PLA2R1, PLAAT4, PLCB3, PLCD1, PLCG2, PLCH2, PLCZ1, PLD3, PLEC, PLEKHG4B, PLEKHG6, PLEKHH1, PLEKHO1,
PLK3, PLPP1, PLPPR1, PLPPR4, PLRG1, PLSCR5, PLXNA3, PLXNB1, PLXNB2, PLXNB3, PLXNC1, PLXND1, PM20D1, PML, PNLDC1, PNPLA5, POFUT3, POLB, POLD1, POLD3, POLE, POLM, POLQ, POLR1A, POLR1F,
POLR2I, POLR3E, POLR3GL, POM121L2, POU2AF1, POU4F2, POU5F1, PPARGC1B, PPCDC, PPFIA3, PPFIBP1, PPIG, PPM1M, PPP1R2, PPP1R3A, PPP2R1A, PPP2R1B, PPP2R2D, PPP2R5A, PPP2R5C, PPP2R5D, PPP2R5E, PPP3R2, PPP4R3A, PPP4R3B,
PPP4R4, PPP6C, PPP6R2, PRDM1, PRDM16, PRDM2, PRDM9, PRICKLE1, PRKAG2, PRKAR1B, PRKCB, PRKCD, PRKCG, PRKDC, PRKG1, PRKRIP1, PRM2, PRMT7, PROX2, PRPF19, PRPF3, PRPF31, PRPF39, PRPF40A, PRPF6,
PRPF8, PRR11, PRR14, PRR14L, PRR23A, PRRC1, PRRG3, PRRT1, PRRT2, PRRT4, PRRX2, PRSS22, PRSS23, PRSS53, PRTG, PRUNE1, PRUNE2, PRX, PRXL2B, PSD, PSD3, PSEN1, PSG3, PSMB5, PSMC2,
PSMC3IP, PSMD3, PSME4, PSMF1, PTCHD1, PTCHD3, PTEN, PTGER4, PTK2, PTN, PTP4A3, PTPDC1, PTPN13, PTPN18, PTPN2, PTPN21, PTPN7, PTPRK, PTPRN, PTPRN2, PTPRS, PTX4, PUM1, PURG, PWP1,
PWP2, PXDN, PXDNL, PXN, PYCR3, PZP, QRICH1, RAB12, RAB13, RAB34, RAB3B, RAB3IP, RAB6A, RAB7A, RABEP1, RABEP2, RABGAP1L, RAD1, RAD51AP2, RADIL, RAET1E, RAF1, RAG1, RAI14, RAI2,
RALGAPA2, RALGPS1, RANBP17, RANBP2, RAPH1, RAPSN, RARS2, RASAL2, RASD2, RASGRF1, RASGRP1, RASGRP4, RASL11A, RASSF5, RASSF8, RAVER1, RB1, RBBP7, RBM10, RBM11, RBM20, RBM26, RBM27, RBM28, RBM41,
RBM43, RBMX, RBMXL2, RBMXL3, RBP3, RBPJ, RBPJL, RC3H1, RCC2, RCCD1, RCOR2, RCVRN, RDH5, RDM1, RDX, RECQL4, REG1A, RELL1, RELN, REM1, REPIN1, REPS2, RETN, RETSAT, REV1,
REV3L, REXO1, RFC2, RFNG, RFTN1, RFTN2, RFWD3, RGL1, RGL2, RGPD4, RGS12, RGS22, RGS3, RGS5, RHAG, RHBDD3, RHBDF2, RHCE, RHO, RHOT1, RHOU, RHPN1, RIBC1, RIC1, RIF1,
RIMBP2, RIMS2, RIN2, RIPK2, RIPK3, RIPK4, RLIM, RLN2, RMND5B, RNASE3, RNF115, RNF128, RNF133, RNF144A, RNF168, RNF19B, RNF31, RNF32, RNFT2, RNH1, ROR1, ROS1, RP1, RP1L1, RPA1,
RPE65, RPGRIP1, RPL12, RPL22, RPN2, RPS12, RPS27L, RPS6KA6, RPS7, RPTOR, RRBP1, RRP9, RSAD1, RSKR, RSPH6A, RTEL1, RTL1, RTL4, RTN2, RTN3, RTN4, RUBCN, RUFY2, RUFY4, RXFP1,
RXFP3, RYR1, RYR3, S100A1, S1PR1, SACK1A, SACK1C, SACK1H, SACM1L, SAGE1, SALL1, SALL2, SALL4, SAMD3, SAMD4B, SAMD9, SAMD9L, SAMSN1, SAP25, SART3, SCAF8, SCAND3, SCAPER, SCARA3, SCARF1,
SCN11A, SCN1B, SCN3A, SCN5A, SCN8A, SCN9A, SCNN1A, SCNN1B, SCPEP1, SCRIB, SCUBE1, SDK2, SDR42E1, SEC13, SEC14L2, SEC14L3, SEC14L6, SEC22C, SEC24B, SEC24C, SEC63, SEMA3B, SEMA3C, SEMA4A, SEMA4C,
SEMA4F, SEMA4G, SEMA6A, SEMA6B, SEMA6C, SEMA6D, SEMG2, SENP2, SENP8, SEPTIN14, SEPTIN5, SERINC1, SERINC3, SERPINB12, SESN1, SETBP1, SETD2, SETD5, SETD7, SETDB1, SEZ6, SEZ6L, SFXN1, SGIP1, SGMS2,
SGO2, SGSM2, SGSM3, SH2D1A, SH3BGRL3, SH3BP4, SH3KBP1, SH3TC1, SHANK1, SHANK3, SHD, SHH, SHISA6, SHLD2, SHPK, SHPRH, SHQ1, SHROOM2, SHROOM3, SHROOM4, SI, SIDT1, SIK3, SIL1, SIM1,
SIMC1, SIPA1L3, SKIL, SKOR1, SKOR2, SKP2, SLA2, SLAMF9, SLC10A6, SLC13A2, SLC15A1, SLC15A3, SLC15A4, SLC17A8, SLC18A3, SLC19A1, SLC1A2, SLC22A12, SLC22A14, SLC22A16, SLC22A2, SLC23A1, SLC24A1, SLC25A36, SLC25A41,
SLC25A42, SLC25A48, SLC26A3, SLC27A4, SLC27A6, SLC28A3, SLC30A3, SLC34A2, SLC35E4, SLC35F3, SLC36A3, SLC38A10, SLC39A7, SLC41A2, SLC44A5, SLC45A1, SLC46A2, SLC47A2, SLC4A3, SLC4A7, SLC51B, SLC6A11, SLC6A13, SLC6A16, SLC6A17,
SLC6A7, SLC71A1, SLC7A9, SLC8A3, SLC9A7, SLC9A9, SLCO1A2, SLCO2B1, SLITRK1, SLITRK3, SMAD6, SMARCA4, SMARCA5, SMOC1, SMOX, SMPD1, SMTN, SNAP25, SNAP91, SNED1, SNRPA1, SNTA1, SNTG1, SNUPN, SNX2,
SOBP, SOCS7, SORBS1, SORBS3, SORL1, SOWAHC, SOX13, SOX18, SOX30, SOX5, SOX7, SP8, SPACA1, SPAG16, SPAG17, SPAM1, SPATA9, SPATC1, SPDEF, SPDYE3, SPEF2, SPHKAP, SPIDR, SPINK4, SPINT1,
SPO11, SPON1, SPRYD7, SPSB3, SPTAN1, SPTB, SPTBN1, SPTBN5, SPZ1, SQSTM1, SRBD1, SRC, SRCAP, SRGAP1, SRGAP2, SRM, SRP68, SRP72, SRSF11, SRSF3, SSH1, SSTR3, SSTR4, SSU72, SSX3,
ST3GAL2, ST6GALNAC1, STAB1, STAB2, STAG3, STAM2, STAMBP, STAMBPL1, STARD3, STAT3, STAT5A, STAT5B, STAU1, STEAP3, STK24, STK3, STK32C, STRADA, STRN, STX1B, STXBP1, STXBP3, STXBP4, STXBP5, STYX,
STYXL2, SUCLG2, SULT1B1, SUMF2, SURF6, SUSD2, SV2C, SVEP1, SVIL, SYK, SYNCRIP, SYNE1, SYNE2, SYNGAP1, SYNJ2, SYT14, TAAR6, TACC2, TACR2, TAF10, TAF1L, TAF2, TAF4, TAFA5, TAGLN3,
TANC1, TANC2, TAOK1, TARBP1, TARS2, TAS1R2, TAS2R30, TAS2R38, TAS2R5, TAS2R60, TBATA, TBC1D12, TBC1D24, TBX21, TCF20, TCF7L2, TCHHL1, TCOF1, TCP1, TCP11, TCP11L1, TDP1, TDRD1, TDRD7, TDRD9,
TECTA, TECTB, TENM1, TENM2, TENT5D, TEP1, TERT, TEX10, TEX11, TEX2, TEX9, TFAM, TFAP2B, TFAP2E, TFDP3, TFE3, TFEC, TFIP11, TFRC, TGFB2, TGM3, THADA, THAP8, THBS2, THOC2,
THRA, TICAM1, TIGD7, TIMM44, TINF2, TIPRL, TJP3, TLCD3B, TLE1, TLE3, TLL2, TLN2, TLR10, TLR5, TLR7, TM4SF4, TM4SF5, TM9SF4, TMC1, TMC3, TMCC3, TMCO4, TMEFF1, TMEM105, TMEM119,
TMEM123, TMEM130, TMEM131, TMEM132A, TMEM132B, TMEM139, TMEM163, TMEM181, TMEM201, TMEM214, TMEM225, TMEM234, TMEM240, TMEM26, TMEM270, TMEM31, TMEM43, TMEM52, TMEM63C, TMEM86A, TMEM92, TMEM94, TMF1, TMOD3, TMPO,
TMPRSS12, TMPRSS15, TMPRSS6, TMTC3, TNC, TNFRSF13B, TNFRSF1B, TNKS2, TNNT2, TNR, TNRC18, TNRC6A, TNRC6C, TNS1, TNS2, TNS4, TNXB, TOP3A, TOP3B, TOPBP1, TOX3, TOX4, TP53, TP53INP1, TP53RK,
TP53TG1, TP53TG5, TP63, TPBG, TPRG1L, TRAF4, TRAIP, TRAK1, TRAPPC3, TRDN, TREML4, TRIM17, TRIM2, TRIM22, TRIM23, TRIM24, TRIM35, TRIM37, TRIM38, TRIM4, TRIM42, TRIM49B, TRIM52, TRIM55, TRIM6,
TRIM6-TRIM34, TRIM63, TRIM64B, TRIM66, TRIM7, TRIO, TRIP11, TRIT1, TRO, TRPC5, TRPM2, TRPM6, TRPM8, TSC2, TSNAXIP1, TSPAN8, TSPYL1, TSPYL6, TSSK4, TTBK1, TTC14, TTC23, TTC28, TTC8, TTI1,
TTLL1, TTLL5, TTLL8, TTN, TUBB6, TUBG2, TUBGCP2, TUBGCP6, TUFT1, TULP1, TULP4, TUT4, TWF1, TXLNA, TXNRD3, TYROBP, TYW1, U2AF2, UACA, UBA6, UBAC2, UBASH3A, UBE2O, UBE2SP2, UBE2U,
UBE3B, UBE4A, UBL4B, UBL7, UBR5, UBXN7, UCHL1, UCHL5, UCP1, UGGT2, UGT3A1, ULK1, ULK3, UNC13C, UNC45A, UNC45B, UNC5A, UNC80, UNK, UPK3A, UPRT, URB2, USH2A, USO1, USP13,
USP14, USP16, USP20, USP24, USP26, USP34, USP43, USP44, USP47, USP48, USP54, UTP20, UTRN, VAMP1, VAV2, VCAN, VCL, VDAC1, VDR, VGF, VLDLR, VMA22, VN1R4, VNN2, VPS13C,
VPS13D, VPS33A, VRK1, VSIG10, VSIG2, VSIG4, VSTM2A, VWA5B2, VWCE, WAC, WASF1, WASF3, WASL, WBP2, WDFY4, WDR24, WDR27, WDR4, WDR45B, WDR49, WDR54, WDR6, WDR62, WDR70, WDR82,
WDR86, WDR87, WDR90, WDR91, WFS1, WHAMM, WHRN, WIPI1, WIPI2, WIZ, WNK1, WNK2, WWOX, WWP2, XIAP, XKR4, XPNPEP3, XPO7, XYLT2, YDJC, YEATS2, YIF1A, YJU2B, YLPM1, YME1L1,
YTHDC1, ZBBX, ZBTB38, ZBTB40, ZBTB41, ZBTB44, ZBTB7A, ZBTB7B, ZBTB9, ZC2HC1C, ZC3H12C, ZC3H3, ZC3H6, ZCCHC10, ZCCHC13, ZDBF2, ZDHHC11, ZDHHC4, ZDHHC8, ZEB2, ZFHX2, ZFHX3, ZFHX4, ZFR2, ZHX2,
ZIK1, ZKSCAN4, ZKSCAN5, ZMYND19, ZMYND8, ZNF10, ZNF107, ZNF121, ZNF177, ZNF2, ZNF202, ZNF208, ZNF217, ZNF227, ZNF229, ZNF25, ZNF251, ZNF267, ZNF280B, ZNF282, ZNF292, ZNF319, ZNF324B, ZNF343, ZNF433,
ZNF44, ZNF449, ZNF451, ZNF462, ZNF471, ZNF479, ZNF483, ZNF487, ZNF496, ZNF503, ZNF506, ZNF516, ZNF536, ZNF543, ZNF544, ZNF546, ZNF564, ZNF567, ZNF568, ZNF570, ZNF572, ZNF593, ZNF597, ZNF605, ZNF607,
ZNF609, ZNF638, ZNF644, ZNF648, ZNF652, ZNF660, ZNF667, ZNF669, ZNF69, ZNF707, ZNF71, ZNF729, ZNF737, ZNF768, ZNF77, ZNF783, ZNF793, ZNF816, ZNF830, ZNF84, ZNF860, ZNG1A, ZP4, ZRANB1, ZRANB3,
ZSCAN22, ZSCAN31, ZSCAN32, ZSCAN9, ZSWIM1, ZSWIM5, ZSWIM8, ZWILCH, ZWINT, ZXDC
